CHAT (choline O-acetyltransferase)
Homo sapiens, ChIP-Atlas target genes

Method: ChIP-seq peaks within 1 kb of the transcription start site, averaged over public experiments; at most 1,000 genes are listed

Genes ranked by mean peak score (130):
OTOP2 LRRC59 OR2AG2 CRP PKD2L1 STPG2 POLR1F TRMT61A ZNF865 PLCB2 TRIM74 TRIM73 WDR49 DHX34 HOXD11 ZNF7 SUPT5H LMO2 SLCO2B1 OR10H4 GRP NMD3 PCDHB5 ZDHHC12 NHLH2
RNF113A NDUFA1 BIN1 CD177 CAV3 TRIM50 FKBP6 CPT1C TRAPPC4 RPS25 MMP28 GALK2 KCNN3 CALM2 ZNF285CP MOXD1 SYT15 KCNAB2 PHACTR3 ISG20 MAGEH1 ACE2 OR2J2 DCTD CALM1
OR1A2 DNAJB3P HDHD2 HSD17B4 DDX59 SMIM10L1 PRH1-TAS2R14 MEF2A PSD3 OR52E8 SGCG CYTIP OR4C15 BDH1 AGR2 GPN1 CCDC121 DUS4L-BCAP29 DUS4L COG5 ELAVL2 NCR3LG1 APEX2 TRIM52 KLHDC2
IFNA2 GABRB3 ACTL7A URI1 WRAP53 AGPAT1 ELSPBP1 LOC102724488 ANO4 TEPSIN NDUFAF8 CBX1 H3-7 CPA5 ACSL4 COPG2 ARR3 PEX19 SLC19A2 LPP YEATS4 ACKR2 LEKR1 FUCA2 GTSE1
MRTO4 EMC1 VEGFD STAT3 MYL11 MAPK15 TMEM200A OLFM1 DPPA3 PCDHB14 PPP4R4 KANK1 ABCA8 TMEM59 DYNC1I2 BBS5 PRKCZ TLR10 WNT10B VWA1 H3C13 H2BC18 MIPOL1 HTR3B HEXIM2
ARID1B GORASP2 CYP7B1 NRG3 CYP4F11
